# AAUGGGG

Organism: Mus musculus
Source: miEAA, miRBase Seed family mature

microRNAs (1):
mmu-miR-3092-3p
